Phenotype: Schwann cell migration
Species: Danio rerio
Database: ZFIN single-gene phenotypes, by affected structure or process
Description: The orderly movement of a Schwann cell from one site to another. A Schwann cell is a glial cell that ensheathes axons of neuron in the peripheral nervous system and is necessary for their maintenance and function.
Identifier: GO:0036135
Parent terms: is a glial cell migration
Aspect: biological process

Genes whose perturbation gives this phenotype (2):
- dync1h1 (dynein, cytoplasmic 1, heavy chain 1): (process quality) dync1h1<hi3684Tg/hi3684Tg>; ml2Tg; vu234Tg ZDB-PUB-121205-37; (decreased process quality) dync1h1<hi3684Tg/hi3684Tg>; ml2Tg; vu234Tg ZDB-PUB-121205-37
- nrg1 (neuregulin 1): (decreased process quality) nrg1<z26/z26>; zf15Tg ZDB-PUB-111019-16; (decreased process quality) nrg1<z26/z26> ZDB-PUB-111019-16; (decreased process quality) zf15Tg + MO4-nrg1 ZDB-PUB-111019-16
